Organism: Rattus norvegicus
Source: Gene Ontology annotations
Aspect: biological process
Evidence codes: IEA electronic annotation; ISO sequence orthology; ISS sequence or structural similarity

Genes annotated directly (2):
- Neurod1 (neuronal differentiation 1): involved in, ISS; ISO
- Rbm4 (RNA binding motif protein 4): acts upstream of or within, ISO

Genes annotated directly: involved in, IEA; ISO (4):
Arx, Neurog3, Pax4, Percc1

Further genes annotated to more specific terms (31):
- Ascl1 (achaete-scute family bHLH transcription factor 1)
- Bmp4 (bone morphogenetic protein 4)
- Bmp5 (bone morphogenetic protein 5)
- Bmp6 (bone morphogenetic protein 6)
- Cdh2 (cadherin 2)
- Cdk6 (cyclin-dependent kinase 6)
- Dll1 (delta like canonical Notch ligand 1)
- Gata6 (GATA binding protein 6)
- Ier3ip1 (immediate early response 3 interacting protein 1)
- Insm1 (INSM transcriptional repressor 1)
- Men1 (menin 1)
- Mir214 (microRNA 214)
- Mir375 (microRNA 375)
- Mir503 (microRNA 503)
- Mir503-2 (microRNA mir-503-2)
- Mir541 (microRNA 541)
- Mir7-1 (microRNA 7-1)
- Mir7-2 (microRNA 7-2)
- Mnx1 (motor neuron and pancreas homeobox 1)
- Nkx2-2 (NK2 homeobox 2)
- Nkx6-1 (NK6 homeobox 1)
- Pax6 (paired box 6)
- Pdpk1 (3-phosphoinositide dependent protein kinase-1)
- Pdx1 (pancreatic and duodenal homeobox 1)
- Reg1a (regenerating family member 1 alpha)
- Rfx3 (regulatory factor X3)
- Rfx6 (regulatory factor X, 6)
- Sidt2 (SID1 transmembrane family, member 2)
- Smo (smoothened, frizzled class receptor)
- Vhl (von Hippel-Lindau tumor suppressor)
- Wnt5a (Wnt family member 5A)

GO term: enteroendocrine cell differentiation
The process in which a relatively unspecialized cell acquires specialized structural and/or functional features of an enteroendocrine cell. Enteroendocrine cells are hormonally active epithelial cells in the gut that constitute the diffuse neuroendocrine system.
Identifier: GO:0035883
Parent terms: is a epithelial cell differentiation
Child terms with annotated genes: type B pancreatic cell differentiation (31); pancreatic A cell differentiation (8); pancreatic PP cell differentiation (2); stomach neuroendocrine cell differentiation (1); pancreatic epsilon cell differentiation (1); intestinal enterochromaffin enteroendocrine cell differentiation (1); intestinal type G enteroendocrine cell differentiation (1); intestinal type I enteroendocrine cell differentiation (1); intestinal type L enteroendocrine cell differentiation (1); intestinal type N enteroendocrine cell differentiation (1); intestinal type D enteroendocrine cell differentiation (2)
